# canonical Wnt signaling pathway

Organism: Danio rerio
Source: FishEnrichr library Phenotype GeneRIF Predicted zscore
Set type: genes predicted for the term from their co-expression with genes already linked to it

Genes (92):
- wnt5b (wingless-type MMTV integration site family, member 5b)
- smarca4a (SWI/SNF related BAF chromatin remodeling complex subunit ATPase 4a)
- wnt3a (wingless-type MMTV integration site family, member 3A)
- cdx4 (caudal type homeobox 4)
- ctnna1 (catenin alpha 1)
- ajuba (ajuba LIM protein)
- ntn2 (netrin 2)
- ptch2 (patched 2)
- wls (Wnt ligand secretion mediator)
- pes1 (pescadillo ribosomal biogenesis factor 1)
- serpinh1b (serpin peptidase inhibitor, clade H (heat shock protein 47), member 1b)
- plod1a (procollagen-lysine, 2-oxoglutarate 5-dioxygenase 1a)
- yap1 (Yes1 associated transcriptional regulator)
- col18a1a (collagen type XVIII alpha 1 chain a)
- znf503 (zinc finger protein 503)
- sae1 (SUMO1 activating enzyme subunit 1)
- meox1 (mesenchyme homeobox 1)
- ephb4b (eph receptor B4b)
- her1 (hairy-related 1)
- prickle1a (prickle homolog 1a)
- otx2a (orthodenticle homeobox 2a)
- fzd7a (frizzled class receptor 7a)
- ackr3b (atypical chemokine receptor 3b)
- hmcn2 (hemicentin 2)
- ror2 (receptor tyrosine kinase-like orphan receptor 2)
- vangl2 (VANGL planar cell polarity protein 2)
- foxc1a (forkhead box C1a)
- sec31a (SEC31 homolog A, COPII coat complex component)
- lama1 (laminin subunit alpha 1)
- vclb (vinculin b)
- gli2b (GLI family zinc finger 2b)
- notch3 (notch receptor 3)
- ism1 (isthmin 1)
- frem1b (Fras1 related extracellular matrix 1b)
- alcamb (activated leukocyte cell adhesion molecule b)
- smo (smoothened, frizzled class receptor)
- bmp2b (bone morphogenetic protein 2b)
- fzd7b (frizzled class receptor 7b)
- boc (BOC cell adhesion associated, oncogene regulated)
- hoxc9a (homeobox C9a)
- net1 (neuroepithelial cell transforming 1)
- nom1 (nucleolar protein with MIF4G domain 1)
- cnn2 (calponin 2)
- tp63 (tumor protein p63)
- sfrp5 (secreted frizzled-related protein 5)
- grhl1 (grainyhead like transcription factor 1)
- fbn3 (fibrillin 3)
- nucleolin (nucleolin multifunctional protein)
- igf2bp1 (insulin like growth factor 2 mRNA binding protein 1)
- amotl2a (angiomotin like 2a)
- krt8 (keratin 8)
- wnt2 (wingless-type MMTV integration site family member 2)
- cemip2 (cell migration inducing hyaluronidase 2)
- panx1a (pannexin 1a)
- gpc4 (glypican 4)
- ybx1 (Y box binding protein 1)
- gli1 (GLI family zinc finger 1)
- sfrp1a (secreted frizzled-related protein 1a)
- lamb1a (laminin subunit beta 1a)
- lft1 (lefty1)
- crabp2b (cellular retinoic acid binding protein 2, b)
- nkx2.7 (NK2 transcription factor related 7)
- heatr1 (HEAT repeat containing 1)
- gli2a (GLI family zinc finger 2a)
- erbb2 (erb-b2 receptor tyrosine kinase 2)
- bms1 (BMS1 ribosome biogenesis factor)
- fgfr1a (fibroblast growth factor receptor 1a)
- nrarpa (NOTCH regulated ankyrin repeat protein a)
- arf1 (ARF GTPase 1)
- gfpt1 (glutamine--fructose-6-phosphate transaminase 1)
- dlx3b (distal-less homeobox 3b)
- fgf3 (fibroblast growth factor 3)
- tfap2c (transcription factor AP-2 gamma (activating enhancer binding protein 2 gamma))
- cyp2aa9 (cytochrome P450, family 2, subfamily AA, polypeptide 9)
- fgf8a (fibroblast growth factor 8a)
- myf5 (myogenic factor 5)
- gspt1l (G1 to S phase transition 1, like)
- fzd2 (frizzled class receptor 2)
- pard6gb (par-6 family cell polarity regulator gamma b)
- dld (deltaD)
- creb3l2 (cAMP responsive element binding protein 3 like 2)
- greb1 (growth regulating estrogen receptor binding 1)
- cers2b (ceramide synthase 2b)
- sulf1 (sulfatase 1)
- cyp26a1 (cytochrome P450 family 26 subfamily A member 1)
- hoxb1a (homeobox B1a)
- efnb2b (ephrin B2b)
- nog1 (noggin 1)
- cyp26b1 (cytochrome P450 family 26 subfamily B member 1)
- hes3 (hes family bHLH transcription factor 3)
- msgn1 (mesogenin 1)
- fbl (fibrillarin rRNA 2'-O-methyltransferase)
